Organism: Homo sapiens
Source: Harmonizome dataset HMDB Metabolites of Enzymes
Set type: metabolite
Association: protein-metabolite associations by manual literature curation
Measurement: association by literature curation

Genes (34):
APOA1, APOA4, APOA5, APOB, APOC3, APOE, CD36, CEL, CES1, CETP, CPT1A, CPT1B, CPT2, DGAT1, DGAT2, LIPA, LIPC, LIPE, LIPF, LIPG, LPL, MGLL, MOGAT1, MOGAT2, MOGAT3,
MTTP, P4HB, PLB1, PNLIP, PNLIPRP1, PNLIPRP2, PNPLA3, PNPLA4, SLC27A1

Gene list: TG(18:1(11Z)/22:2(13Z,16Z)/20:2n6)
Link: http://www.hmdb.ca/metabolites/HMDB49500
